Organism: Drosophila melanogaster
Source: Alliance of Genome Resources disease annotations
Evidence codes: IEA electronic annotation

Associated genes (1):
- Pvr (PDGF- and VEGF-receptor related): implicated via orthology, IEA based on PDGFRB (Hsa)

Disease: ocular pterygium-digital keloid dysplasia syndrome
A syndrome characterized by aggressive circumferential ingrowth of conjunctiva beginning in early childhood that is resistant to treatment, ultimately covering the cornea and resulting in loss of vision, and digital keloid formation after minor trauma that has material basis in heterozygous mutation in the PDGFRB gene on chromosome 5q32.
Identifier: DOID:0070821
Synonyms: OPDKD
Parent terms: is a autosomal dominant disease; is a syndrome; is a conjunctival disease; is a Keloid
